Transcription factor: MYB119 (AT5G58850) (part 1 of 2)
Species: Arabidopsis thaliana
Database: AGRIS AtRegNet

DAP-seq targets, PMID 27203113 (4888):
2-Cys Prx B, 3BETAHSD/D1, 3xHMG-box1, A/N-InvD, A/N-InvF, AAC1, AAC2, AAE3, AAK6, AAO3, AAP1, AAP2, AAP4, AAP6, AAT1, ABCB15, ABCB16, ABCB19, ABCB28, ABCB6, ABCB7, ABCC12, ABCC14, ABCC2, ABCD1,
ABCE3, ABCG1, ABCG15, ABCG2, ABCG21, ABCG22, ABCG29, ABCG34, ABCG38, ABCG39, ABCI10, ABCI18, ABI1, ABI2, ABI3, ABS2, ACA10, ACA11, ACA7, ACA8, ACAT2, ACI1, ACL, ACR3, ACR4,
ACR7, ACS10, ACS5, ACS7, ACS8, ACT11, ACT12, ACT3, ACT4, ACT8, ACX2, ACX3, ACX4, ACX6, ADC1, ADF1, ADF5, ADG1, ADK1, ADR1, ADS1, ADS4, ADT2, ADT5, AFB5,
AFH1, AFP2, AGAL1, AGD6, AGF1, AGF2, AGL104, AGL17, AGL31, AGL46, AGL62, AGL77, AGL8, AGL89, AGL94, AGL97, AGO1, AGO10, AGO5, AGO9, AGP1, AGP10, AGP12, AGP15, AGP17,
AGP20, AGP27, AGP41, AHG11, AHL18, AHL22, AIG2L, AIL6, AKR4C8, ALA1, ALA2, ALC, ALDH22A1, ALDH2C4, ALDH3H1, ALE1, ALMT12, ALMT6, ALPHA-SNAP2, ALY1, AMP1, AMT1;1, AMT1;3, AMT1;5, AMY1,
ANK, ANK1, ANNAT3, AOC1, AOC3, AOP1, AP4.3A, APA1, APC2, APC6, APD1, APL, APL2, APR1, APRR2, APT4, APTX, APX5, APX6, APY1, APY2, ARA12, ARA4, ARAC9, ARCK1,
ARF10, ARF11, ARF16, ARF1A1C, ARF6, ARF9, ARFA1F, ARG1, ARK3, ARLA1A, ARO1, ARP2, ARPC1A, ARR3, ARR4, ArRABA1h, ARSK1, ARV2, ASA1, ASA2, ASG1, ASG8, ASP1, ASP2, ASPG1,
AST91, ASY3, AT1G01225, AT1G01250, AT1G01260, AT1G01300, AT1G01320, AT1G01453, AT1G01540, AT1G01640, AT1G01830, AT1G01980, AT1G02030, AT1G02070, AT1G02210, AT1G02305, AT1G02330, AT1G02470, AT1G02600, AT1G02650, AT1G02670, AT1G02810, AT1G02870, AT1G03010, AT1G03210,
AT1G03290, AT1G03390, AT1G03440, AT1G03610, AT1G03710, AT1G04030, AT1G04140, AT1G04171, AT1G04300, AT1G04330, AT1G04380, AT1G04390, AT1G04425, AT1G04430, AT1G04480, AT1G04570, AT1G04670, AT1G04680, AT1G04684, AT1G04850, AT1G04880, AT1G05030, AT1G05040, AT1G05170, AT1G05280,
AT1G05291, AT1G05370, AT1G05410, AT1G05540, AT1G05615, AT1G05660, AT1G05780, AT1G05790, AT1G05960, AT1G06002, AT1G06020, AT1G06050, AT1G06090, AT1G06148, AT1G06630, AT1G06640, AT1G06890, AT1G06925, AT1G06960, AT1G06990, AT1G07080, AT1G07135, AT1G07190, AT1G07473, AT1G07476,
AT1G07580, AT1G07590, AT1G07750, AT1G07760, AT1G07930, AT1G08040, AT1G08160, AT1G08170, AT1G08230, AT1G08315, AT1G08440, AT1G09160, AT1G09550, AT1G09580, AT1G09880, AT1G10090, AT1G10300, AT1G10310, AT1G10340, AT1G10380, AT1G10385, AT1G10410, AT1G10417, AT1G10455, AT1G10490,
AT1G10530, AT1G10580, AT1G10640, AT1G10690, AT1G10750, AT1G10865, AT1G11040, AT1G11070, AT1G11170, AT1G11210, AT1G11220, AT1G11265, AT1G11340, AT1G11410, AT1G11590, AT1G11670, AT1G11730, AT1G11740, AT1G11925, AT1G11940, AT1G12010, AT1G12030, AT1G12070, AT1G12080, AT1G12244,
AT1G12320, AT1G12380, AT1G12660, AT1G12805, AT1G13350, AT1G13370, AT1G13570, AT1G13605, AT1G13608, AT1G13635, AT1G13780, AT1G13920, AT1G14225, AT1G14230, AT1G14240, AT1G14250, AT1G14260, AT1G14270, AT1G14430, AT1G14570, AT1G14590, AT1G14600, AT1G14710, AT1G14730, AT1G14755,
AT1G14780, AT1G14940, AT1G15140, AT1G15150, AT1G15530, AT1G15540, AT1G15560, AT1G15620, AT1G15630, AT1G15670, AT1G15740, AT1G15772, AT1G15940, AT1G16025, AT1G16170, AT1G16500, AT1G16510, AT1G16550, AT1G16630, AT1G16760, AT1G16790, AT1G17145, AT1G17200, AT1G17270, AT1G17345,
AT1G17430, AT1G17510, AT1G17630, AT1G17640, AT1G17910, AT1G17940, AT1G18120, AT1G18170, AT1G18210, AT1G18265, AT1G18335, AT1G18486, AT1G18530, AT1G18550, AT1G18610, AT1G18720, AT1G18760, AT1G18770, AT1G18960, AT1G19000, AT1G19110, AT1G19170, AT1G19260, AT1G19310, AT1G19370,
AT1G19380, AT1G19620, AT1G19690, AT1G19830, AT1G19835, AT1G19840, AT1G19900, AT1G20110, AT1G20220, AT1G20320, AT1G20530, AT1G20540, AT1G20640, AT1G20657, AT1G20670, AT1G20810, AT1G20823, AT1G20880, AT1G20990, AT1G21020, AT1G21050, AT1G21140, AT1G21320, AT1G21323, AT1G21326,
AT1G21370, AT1G21490, AT1G21510, AT1G21651, AT1G21722, AT1G21920, AT1G22110, AT1G22180, AT1G22320, AT1G22350, AT1G22470, AT1G22490, AT1G22540, AT1G22720, AT1G23110, AT1G23200, AT1G23240, AT1G23350, AT1G23530, AT1G23640, AT1G23670, AT1G23710, AT1G23770, AT1G23970, AT1G23990,
AT1G24060, AT1G24310, AT1G24320, AT1G24360, AT1G24388, AT1G24485, AT1G24530, AT1G24733, AT1G24792, AT1G25240, AT1G25260, AT1G25370, AT1G25400, AT1G25460, AT1G25550, AT1G25570, AT1G26160, AT1G26208, AT1G26300, AT1G26410, AT1G26540, AT1G26550, AT1G26660, AT1G26720, AT1G26730,
AT1G26762, AT1G26795, AT1G26860, AT1G26916, AT1G26920, AT1G26921, AT1G27040, AT1G27060, AT1G27090, AT1G27120, AT1G27190, AT1G27200, AT1G27595, AT1G27660, AT1G28080, AT1G28090, AT1G28240, AT1G28304, AT1G28307, AT1G28310, AT1G28390, AT1G28630, AT1G28815, AT1G28870, AT1G29025,
AT1G29080, AT1G29190, AT1G29195, AT1G29270, AT1G29430, AT1G29550, AT1G29660, AT1G29700, AT1G29720, AT1G29785, AT1G29790, AT1G29800, AT1G30016, AT1G30020, AT1G30060, AT1G30070, AT1G30080, AT1G30160, AT1G30200, AT1G30320, AT1G30350, AT1G30475, AT1G30690, AT1G30700, AT1G30740,
AT1G30790, AT1G30795, AT1G30814, AT1G30945, AT1G31050, AT1G31130, AT1G31150, AT1G31220, AT1G31245, AT1G31310, AT1G31450, AT1G31660, AT1G31780, AT1G32045, AT1G32280, AT1G32337, AT1G32385, AT1G32415, AT1G32460, AT1G32530, AT1G32570, AT1G32730, AT1G32780, AT1G32890, AT1G32950,
AT1G33090, AT1G33135, AT1G33340, AT1G33740, AT1G33760, AT1G33840, AT1G33850, AT1G33910, AT1G33925, AT1G33930, AT1G34030, AT1G34042, AT1G34110, AT1G34220, AT1G34250, AT1G34300, AT1G34315, AT1G34340, AT1G34530, AT1G34545, AT1G34575, AT1G34580, AT1G34630, AT1G35110, AT1G35270,
AT1G35340, AT1G35510, AT1G35590, AT1G35745, AT1G35760, AT1G35830, AT1G35890, AT1G36050, AT1G43005, AT1G43630, AT1G43690, AT1G43930, AT1G44160, AT1G44224, AT1G44542, AT1G44760, AT1G44790, AT1G44830, AT1G45120, AT1G45248, AT1G45688, AT1G47370, AT1G47450, AT1G47497, AT1G47570,
AT1G47606, AT1G47765, AT1G47830, AT1G47980, AT1G48090, AT1G48100, AT1G48120, AT1G48230, AT1G48250, AT1G48450, AT1G48490, AT1G48550, AT1G48745, AT1G48750, AT1G49032, AT1G49110, AT1G49180, AT1G49210, AT1G49420, AT1G49450, AT1G49470, AT1G49740, AT1G49850, AT1G49870, AT1G49990,
AT1G50130, AT1G50270, AT1G50450, AT1G50580, AT1G50650, AT1G51035, AT1G51340, AT1G51440, AT1G51790, AT1G51805, AT1G51830, AT1G51870, AT1G52000, AT1G52060, AT1G52100, AT1G52130, AT1G52140, AT1G52190, AT1G52191, AT1G52320, AT1G52415, AT1G52490, AT1G52540, AT1G52600, AT1G52695,
AT1G52700, AT1G52750, AT1G52780, AT1G52840, AT1G52855, AT1G52870, AT1G52900, AT1G52910, AT1G53163, AT1G53200, AT1G53625, AT1G53633, AT1G53640, AT1G54010, AT1G54020, AT1G54050, AT1G54095, AT1G54240, AT1G54530, AT1G54920, AT1G55175, AT1G55280, AT1G55365, AT1G55430, AT1G55450,
AT1G55530, AT1G55604, AT1G55675, AT1G55690, AT1G55928, AT1G56130, AT1G56140, AT1G56220, AT1G56230, AT1G56300, AT1G56350, AT1G56385, AT1G56605, AT1G57550, AT1G57590, AT1G57660, AT1G57670, AT1G57790, AT1G58050, AT1G58220, AT1G58410, AT1G58420, AT1G58460, AT1G58590, AT1G58602,
AT1G59710, AT1G59850, AT1G59970, AT1G60010, AT1G60060, AT1G60070, AT1G60300, AT1G60380, AT1G60410, AT1G60590, AT1G60690, AT1G60770, AT1G60783, AT1G60990, AT1G61200, AT1G61255, AT1G61260, AT1G61270, AT1G61475, AT1G61590, AT1G61660, AT1G61750, AT1G61760, AT1G61840, AT1G61850,
AT1G61890, AT1G61920, AT1G61930, AT1G62030, AT1G62045, AT1G62050, AT1G62070, AT1G62270, AT1G62310, AT1G62370, AT1G62420, AT1G62450, AT1G62480, AT1G62520, AT1G62766, AT1G62770, AT1G62780, AT1G62835, AT1G62840, AT1G62870, AT1G62975, AT1G62981, AT1G63040, AT1G63205, AT1G63206,
AT1G63220, AT1G63300, AT1G63340, AT1G63490, AT1G63520, AT1G63560, AT1G63600, AT1G63810, AT1G63820, AT1G63850, AT1G64010, AT1G64035, AT1G64065, AT1G64190, AT1G64210, AT1G64250, AT1G64260, AT1G64270, AT1G64300, AT1G64360, AT1G64405, AT1G64450, AT1G64470, AT1G64583, AT1G64760,
AT1G64910, AT1G65010, AT1G65352, AT1G65710, AT1G65920, AT1G66090, AT1G66130, AT1G66180, AT1G66210, AT1G66220, AT1G66250, AT1G66300, AT1G66345, AT1G66480, AT1G66500, AT1G66610, AT1G66660, AT1G66800, AT1G66810, AT1G66870, AT1G66890, AT1G66940, AT1G67000, AT1G67010, AT1G67035,
AT1G67050, AT1G67130, AT1G67328, AT1G67340, AT1G67410, AT1G67530, AT1G67540, AT1G67570, AT1G67580, AT1G67600, AT1G67645, AT1G67760, AT1G67820, AT1G67850, AT1G67890, AT1G68110, AT1G68240, AT1G68260, AT1G68330, AT1G68400, AT1G68490, AT1G68500, AT1G68526, AT1G68552, AT1G68570,
AT1G68580, AT1G68630, AT1G68670, AT1G68810, AT1G68875, AT1G68945, AT1G69030, AT1G69190, AT1G69350, AT1G69360, AT1G69420, AT1G69430, AT1G69485, AT1G69526, AT1G69800, AT1G69828, AT1G69840, AT1G69860, AT1G69890, AT1G69980, AT1G69990, AT1G70000, AT1G70020, AT1G70209, AT1G70220,
AT1G70420, AT1G70505, AT1G70518, AT1G70570, AT1G70640, AT1G70680, AT1G70720, AT1G70750, AT1G70820, AT1G70960, AT1G70985, AT1G70990, AT1G71060, AT1G71300, AT1G71430, AT1G71500, AT1G71680, AT1G71695, AT1G71700, AT1G71710, AT1G71870, AT1G72130, AT1G72200, AT1G72250, AT1G72290,
AT1G72340, AT1G72430, AT1G72510, AT1G72550, AT1G72600, AT1G72690, AT1G72852, AT1G72890, AT1G73350, AT1G73480, AT1G73510, AT1G73600, AT1G73602, AT1G73610, AT1G73660, AT1G73760, AT1G74150, AT1G74250, AT1G74330, AT1G74370, AT1G74460, AT1G74470, AT1G74630, AT1G74640, AT1G75000,
AT1G75050, AT1G75140, AT1G75300, AT1G75388, AT1G75490, AT1G75580, AT1G75590, AT1G75600, AT1G75730, AT1G75800, AT1G75880, AT1G76110, AT1G76185, AT1G76210, AT1G76240, AT1G76250, AT1G76350, AT1G76370, AT1G76520, AT1G76600, AT1G76670, AT1G76700, AT1G76728, AT1G76800, AT1G76910,
AT1G76911, AT1G76980, AT1G76994, AT1G77100, AT1G77145, AT1G77200, AT1G77250, AT1G77280, AT1G77330, AT1G77340, AT1G77405, AT1G77580, AT1G77650, AT1G77660, AT1G77682, AT1G77780, AT1G77840, AT1G77960, AT1G78310, AT1G78400, AT1G78450, AT1G78500, AT1G78520, AT1G78850, AT1G78860,
AT1G78910, AT1G78915, AT1G78922, AT1G78930, AT1G79120, AT1G79130, AT1G79150, AT1G79160, AT1G79510, AT1G79720, AT1G80290, AT1G80360, AT1G80440, AT1G80450, AT1G80530, AT1G80540, AT1G80620, AT1G80950, AT2G01010, AT2G01023, AT2G01090, AT2G01580, AT2G01600, AT2G01820, AT2G01900,
AT2G01913, AT2G01920, AT2G01990, AT2G02023, AT2G02030, AT2G02060, AT2G02190, AT2G02515, AT2G02640, AT2G02700, AT2G02870, AT2G03000, AT2G03130, AT2G03200, AT2G03240, AT2G03270, AT2G03360, AT2G03550, AT2G03955, AT2G03958, AT2G04190, AT2G04220, AT2G04300, AT2G04495, AT2G04570,
AT2G04740, AT2G04910, AT2G05040, AT2G05160, AT2G05320, AT2G05330, AT2G05755, AT2G05790, AT2G05920, AT2G06020, AT2G06060, AT2G07170, AT2G07180, AT2G08986, AT2G10110, AT2G10256, AT2G10340, AT2G10950, AT2G11220, AT2G11235, AT2G11345, AT2G12160, AT2G12408, AT2G13130, AT2G13665,
AT2G14045, AT2G14280, AT2G14378, AT2G14430, AT2G14600, AT2G14710, AT2G14790, AT2G14810, AT2G14840, AT2G14860, AT2G14878, AT2G14910, AT2G14980, AT2G15100, AT2G15128, AT2G15130, AT2G15220, AT2G15240, AT2G15300, AT2G15440, AT2G15580, AT2G15630, AT2G15960, AT2G16005, AT2G16250,
AT2G16270, AT2G16580, AT2G16630, AT2G16790, AT2G16890, AT2G16895, AT2G16900, AT2G16990, AT2G17000, AT2G17010, AT2G17020, AT2G17055, AT2G17110, AT2G17170, AT2G17300, AT2G17500, AT2G17525, AT2G17530, AT2G17540, AT2G17695, AT2G17760, AT2G17860, AT2G17880, AT2G17960, AT2G17990,
AT2G18110, AT2G18200, AT2G18490, AT2G18560, AT2G18630, AT2G18770, AT2G18969, AT2G19180, AT2G19270, AT2G19400, AT2G19460, AT2G19572, AT2G19650, AT2G19790, AT2G19850, AT2G19970, AT2G20030, AT2G20050, AT2G20080, AT2G20110, AT2G20210, AT2G20380, AT2G20550, AT2G20562, AT2G21080,
AT2G21120, AT2G21230, AT2G21250, AT2G21420, AT2G21480, AT2G21530, AT2G21570, AT2G21725, AT2G21920, AT2G21930, AT2G21980, AT2G22080, AT2G22270, AT2G22335, AT2G22420, AT2G22520, AT2G22620, AT2G22660, AT2G22942, AT2G23020, AT2G23060, AT2G23230, AT2G23440, AT2G23450, AT2G23700,
AT2G23755, AT2G23830, AT2G24030, AT2G24255, AT2G24285, AT2G24310, AT2G24360, AT2G24460, AT2G24580, AT2G24600, AT2G24615, AT2G24810, AT2G24834, AT2G25120, AT2G25220, AT2G25255, AT2G25260, AT2G25520, AT2G25730, AT2G25770, AT2G25780, AT2G25890, AT2G25910, AT2G25950, AT2G26050,
AT2G26135, AT2G26200, AT2G26340, AT2G26360, AT2G26370, AT2G26380, AT2G26440, AT2G26450, AT2G27080, AT2G27140, AT2G27229, AT2G27290, AT2G27410, AT2G27500, AT2G27630, AT2G27830, AT2G27900, AT2G28080, AT2G28120, AT2G28130, AT2G28240, AT2G28315, AT2G28605, AT2G28620, AT2G28680,
AT2G28690, AT2G28710, AT2G28790, AT2G29065, AT2G29370, AT2G29654, AT2G29670, AT2G29770, AT2G29830, AT2G30020, AT2G30050, AT2G30230, AT2G30310, AT2G30450, AT2G30550, AT2G30830, AT2G30930, AT2G30960, AT2G30985, AT2G30990, AT2G31010, AT2G31018, AT2G31080, AT2G31220, AT2G31390,
AT2G31460, AT2G31520, AT2G31670, AT2G31945, AT2G31981, AT2G32179, AT2G32190, AT2G32340, AT2G32350, AT2G32360, AT2G32520, AT2G32710, AT2G32885, AT2G33140, AT2G33160, AT2G33255, AT2G33490, AT2G33650, AT2G33705, AT2G34010, AT2G34150, AT2G34190, AT2G34315, AT2G34340, AT2G34360,
AT2G34700, AT2G34810, AT2G34820, AT2G34835, AT2G35215, AT2G35360, AT2G35470, AT2G35613, AT2G35615, AT2G35840, AT2G35850, AT2G36402, AT2G36540, AT2G36560, AT2G36570, AT2G36632, AT2G36690, AT2G36810, AT2G36930, AT2G36970, AT2G37020, AT2G37050, AT2G37110, AT2G37160, AT2G37190,
AT2G37200, AT2G37290, AT2G37362, AT2G37400, AT2G37440, AT2G37585, AT2G37600, AT2G37610, AT2G37650, AT2G37700, AT2G37730, AT2G37750, AT2G37880, AT2G38070, AT2G38160, AT2G38304, AT2G38370, AT2G38450, AT2G38790, AT2G38870, AT2G38900, AT2G38920, AT2G39020, AT2G39300, AT2G39430,
AT2G39518, AT2G39530, AT2G39865, AT2G39975, AT2G39980, AT2G40095, AT2G40230, AT2G40233, AT2G40240, AT2G40270, AT2G40430, AT2G40450, AT2G40500, AT2G40520, AT2G40630, AT2G40720, AT2G41000, AT2G41130, AT2G41190, AT2G41225, AT2G41250, AT2G41380, AT2G41410, AT2G41470, AT2G41475,
AT2G41480, AT2G41640, AT2G41770, AT2G41800, AT2G41820, AT2G41830, AT2G42110, AT2G42150, AT2G42180, AT2G42320, AT2G42860, AT2G42900, AT2G42920, AT2G42980, AT2G42990, AT2G43030, AT2G43110, AT2G43240, AT2G43261, AT2G43340, AT2G43460, AT2G43490, AT2G43870, AT2G43880, AT2G43890,
AT2G44065, AT2G44130, AT2G44198, AT2G44230, AT2G44280, AT2G44530, AT2G44670, AT2G44930, AT2G45010, AT2G45090, AT2G45120, AT2G45180, AT2G45220, AT2G45300, AT2G45434, AT2G45460, AT2G45590, AT2G45600, AT2G45610, AT2G45685, AT2G45695, AT2G45780, AT2G46140, AT2G46160, AT2G46170,
AT2G46375, AT2G46600, AT2G46630, AT2G46690, AT2G46780, AT2G47050, AT2G47550, AT2G47560, AT2G47640, AT2G47660, AT2G47670, AT2G47740, AT2G47790, AT2G47970, AT3G01015, AT3G01030, AT3G01185, AT3G01230, AT3G01300, AT3G01345, AT3G01430, AT3G01513, AT3G01620, AT3G01660, AT3G01810,
AT3G01850, AT3G02010, AT3G02100, AT3G02160, AT3G02430, AT3G02610, AT3G02640, AT3G02645, AT3G02832, AT3G02840, AT3G02910, AT3G03000, AT3G03150, AT3G03270, AT3G03610, AT3G03620, AT3G03670, AT3G03680, AT3G03776, AT3G03855, AT3G03920, AT3G04000, AT3G04010, AT3G04140, AT3G04200,
AT3G04470, AT3G04500, AT3G04550, AT3G04660, AT3G04903, AT3G04990, AT3G05130, AT3G05155, AT3G05220, AT3G05300, AT3G05610, AT3G05670, AT3G05685, AT3G05746, AT3G05810, AT3G05910, AT3G05937, AT3G06130, AT3G06220, AT3G06330, AT3G06530, AT3G06630, AT3G06665, AT3G06778, AT3G06868,
AT3G06920, AT3G06970, AT3G06980, AT3G07080, AT3G07170, AT3G07230, AT3G07250, AT3G07320, AT3G07350, AT3G07450, AT3G07620, AT3G07660, AT3G07730, AT3G07870, AT3G07950, AT3G08870, AT3G09032, AT3G09085, AT3G09120, AT3G09250, AT3G09310, AT3G09405, AT3G09550, AT3G09620, AT3G09800,
AT3G09980, AT3G10030, AT3G10060, AT3G10080, AT3G10090, AT3G10116, AT3G10120, AT3G10260, AT3G10282, AT3G10310, AT3G10415, AT3G10530, AT3G10575, AT3G10580, AT3G10610, AT3G10720, AT3G10770, AT3G10815, AT3G10970, AT3G11100, AT3G11180, AT3G11310, AT3G11320, AT3G11390, AT3G11402,
AT3G11420, AT3G11580, AT3G11590, AT3G11600, AT3G11690, AT3G11930, AT3G12340, AT3G12502, AT3G12830, AT3G12860, AT3G12870, AT3G12880, AT3G12900, AT3G13175, AT3G13228, AT3G13275, AT3G13594, AT3G13857, AT3G13965, AT3G14240, AT3G14250, AT3G14360, AT3G14430, AT3G14431, AT3G14560,
AT3G14760, AT3G14800, AT3G14830, AT3G14960, AT3G15359, AT3G15518, AT3G15534, AT3G15536, AT3G15548, AT3G15810, AT3G15830, AT3G15900, AT3G16020, AT3G16210, AT3G16280, AT3G16370, AT3G16680, AT3G16880, AT3G17020, AT3G17030, AT3G17080, AT3G17152, AT3G17160, AT3G17340, AT3G17350,
AT3G17490, AT3G17580, AT3G18230, AT3G18280, AT3G18300, AT3G18510, AT3G18773, AT3G18930, AT3G18950, AT3G19010, AT3G19100, AT3G19184, AT3G19340, AT3G19370, AT3G19400, AT3G19440, AT3G19550, AT3G19615, AT3G19660, AT3G19680, AT3G19780, AT3G19850, AT3G20015, AT3G20270, AT3G20460,
AT3G20530, AT3G20800, AT3G20820, AT3G20850, AT3G20890, AT3G20990, AT3G21130, AT3G21210, AT3G21310, AT3G21620, AT3G21710, AT3G21755, AT3G21910, AT3G21933, AT3G21965, AT3G22136, AT3G22345, AT3G22410, AT3G22415, AT3G22550, AT3G22560, AT3G22800, AT3G22910, AT3G22961, AT3G22968,
AT3G22970, AT3G23090, AT3G23170, AT3G23245, AT3G23270, AT3G23310, AT3G23360, AT3G23420, AT3G23550, AT3G23633, AT3G23870, AT3G23880, AT3G23910, AT3G24070, AT3G24130, AT3G24150, AT3G24216, AT3G24230, AT3G24490, AT3G24535, AT3G24600, AT3G24610, AT3G24670, AT3G24840, AT3G24850,
AT3G25030, AT3G25260, AT3G25280, AT3G25410, AT3G25570, AT3G25590, AT3G25600, AT3G25640, AT3G25700, AT3G25715, AT3G25810, AT3G25870, AT3G25990, AT3G26140, AT3G26265, AT3G26445, AT3G26470, AT3G26510, AT3G26530, AT3G26730, AT3G26750, AT3G26820, AT3G26910, AT3G27025, AT3G27050,
AT3G27180, AT3G27210, AT3G27220, AT3G27270, AT3G27325, AT3G27330, AT3G27340, AT3G27350, AT3G27450, AT3G27540, AT3G27570, AT3G27809, AT3G27880, AT3G27895, AT3G28157, AT3G28260, AT3G28280, AT3G28310, AT3G28350, AT3G28370, AT3G28500, AT3G28550, AT3G28580, AT3G28640, AT3G28670,
AT3G28780, AT3G28830, AT3G28855, AT3G28900, AT3G28960, AT3G29033, AT3G29040, AT3G29110, AT3G29170, AT3G29190, AT3G29195, AT3G29255, AT3G29260, AT3G29431, AT3G29768, AT3G29785, AT3G29789, AT3G29797, AT3G29970, AT3G30122, AT3G30733, AT3G31068, AT3G31420, AT3G31422, AT3G31440,
AT3G32035, AT3G32036, AT3G32047, AT3G32389, AT3G32391, AT3G32910, AT3G32917, AT3G33055, AT3G33058, AT3G33555, AT3G42148, AT3G42717, AT3G42725, AT3G42727, AT3G42803, AT3G43110, AT3G43180, AT3G43410, AT3G43540, AT3G43630, AT3G43670, AT3G43910, AT3G43950, AT3G44090, AT3G44160,
AT3G44170, AT3G44235, AT3G44390, AT3G44450, AT3G44610, AT3G44700, AT3G44757, AT3G44765, AT3G44805, AT3G44830, AT3G44850, AT3G44870, AT3G44970, AT3G45070, AT3G45093, AT3G45180, AT3G45210, AT3G45285, AT3G45380, AT3G45577, AT3G45638, AT3G46260, AT3G46280, AT3G46410, AT3G46470,
AT3G46770, AT3G46810, AT3G46840, AT3G46990, AT3G47040, AT3G47160, AT3G47190, AT3G47270, AT3G47400, AT3G47410, AT3G47590, AT3G47800, AT3G47965, AT3G48140, AT3G48208, AT3G48240, AT3G48275, AT3G48400, AT3G48410, AT3G48420, AT3G48425, AT3G48460, AT3G48510, AT3G48650, AT3G48710,
AT3G48950, AT3G49115, AT3G49140, AT3G49160, AT3G49162, AT3G49200, AT3G49210, AT3G49300, AT3G49370, AT3G49790, AT3G49900, AT3G49910, AT3G49930, AT3G49950, AT3G50230, AT3G50270, AT3G50295, AT3G50350, AT3G50376, AT3G50390, AT3G50560, AT3G50620, AT3G50651, AT3G50685, AT3G50730,
AT3G50764, AT3G50880, AT3G51190, AT3G51230, AT3G51280, AT3G51290, AT3G51330, AT3G51340, AT3G51440, AT3G51540, AT3G51670, AT3G51690, AT3G51870, AT3G51930, AT3G51940, AT3G51990, AT3G52030, AT3G52110, AT3G52260, AT3G52270, AT3G52460, AT3G52561, AT3G52565, AT3G52605, AT3G52670,
AT3G52700, AT3G52790, AT3G52860, AT3G52870, AT3G52920, AT3G52957, AT3G52960, AT3G53080, AT3G53190, AT3G53220, AT3G53250, AT3G53380, AT3G53390, AT3G53490, AT3G53600, AT3G53730, AT3G53830, AT3G53930, AT3G53960, AT3G53980, AT3G54040, AT3G54150, AT3G54200, AT3G54310, AT3G54750,
AT3G54880, AT3G55060, AT3G55140, AT3G55230, AT3G55240, AT3G55252, AT3G55390, AT3G55646, AT3G55710, AT3G55720, AT3G55790, AT3G55890, AT3G56080, AT3G56275, AT3G56320, AT3G56420, AT3G56540, AT3G56610, AT3G56730, AT3G56880, AT3G57000, AT3G57030, AT3G57100, AT3G57200, AT3G57420,
AT3G57450, AT3G57490, AT3G57680, AT3G57710, AT3G57720, AT3G57780, AT3G57830, AT3G57840, AT3G57850, AT3G57854, AT3G57890, AT3G58050, AT3G58060, AT3G58210, AT3G58310, AT3G58450, AT3G58510, AT3G58600, AT3G58760, AT3G58770, AT3G58800, AT3G59052, AT3G59150, AT3G59300, AT3G59470,
AT3G59480, AT3G59540, AT3G59660, AT3G59740, AT3G59780, AT3G59850, AT3G59940, AT3G60040, AT3G60060, AT3G60150, AT3G60180, AT3G60260, AT3G60320, AT3G60410, AT3G60420, AT3G60490, AT3G60520, AT3G60780, AT3G60965, AT3G61111, AT3G61118, AT3G61160, AT3G61260, AT3G61270, AT3G61300,
AT3G61490, AT3G61560, AT3G61660, AT3G61690, AT3G61700, AT3G61723, AT3G61770, AT3G61820, AT3G61827, AT3G61829, AT3G61900, AT3G61920, AT3G61980, AT3G62000, AT3G62080, AT3G62097, AT3G62110, AT3G62160, AT3G62200, AT3G62260, AT3G62490, AT3G62529, AT3G62570, AT3G62790, AT3G62840,
AT3G62850, AT3G62860, AT3G62950, AT3G62988, AT3G63020, AT3G63210, AT3G63340, AT3G63480, AT4G00124, AT4G00300, AT4G00350, AT4G00530, AT4G00695, AT4G00700, AT4G00895, AT4G00905, AT4G00920, AT4G00955, AT4G00990, AT4G01110, AT4G01380, AT4G01410, AT4G01455, AT4G01460, AT4G01590,
AT4G01810, AT4G01890, AT4G01960, AT4G02000, AT4G02110, AT4G02170, AT4G02655, AT4G02750, AT4G02760, AT4G02800, AT4G02850, AT4G02910, AT4G02940, AT4G03010, AT4G03285, AT4G03292, AT4G03364, AT4G03370, AT4G03420, AT4G03440, AT4G03470, AT4G03965, AT4G04340, AT4G04392, AT4G04393,
AT4G04480, AT4G04953, AT4G04980, AT4G04990, AT4G05090, AT4G05091, AT4G05170, AT4G05230, AT4G05475, AT4G05540, AT4G06674, AT4G06700, AT4G07693, AT4G07970, AT4G08028, AT4G08035, AT4G08038, AT4G08094, AT4G08145, AT4G08210, AT4G08280, AT4G08460, AT4G08867, AT4G08875, AT4G08953,
AT4G09060, AT4G09468, AT4G09630, AT4G09660, AT4G09970, AT4G10010, AT4G10060, AT4G10150, AT4G10480, AT4G10490, AT4G10500, AT4G10507, AT4G10520, AT4G10530, AT4G10800, AT4G10845, AT4G10910, AT4G10925, AT4G10950, AT4G10955, AT4G11040, AT4G11175, AT4G11300, AT4G11350, AT4G11400,
AT4G11500, AT4G11610, AT4G11910, AT4G11950, AT4G12130, AT4G12210, AT4G12432, AT4G12450, AT4G12490, AT4G12510, AT4G12690, AT4G12700, AT4G12850, AT4G12900, AT4G12950, AT4G13040, AT4G13210, AT4G13230, AT4G13263, AT4G13370, AT4G13470, AT4G13630, AT4G13710, AT4G13790, AT4G13840,
AT4G14330, AT4G14370, AT4G14420, AT4G14500, AT4G14520, AT4G14600, AT4G14695, AT4G14810, AT4G14900, AT4G14930, AT4G15000, AT4G15140, AT4G15390, AT4G15430, AT4G15620, AT4G15670, AT4G15700, AT4G15740, AT4G15750, AT4G15953, AT4G16000, AT4G16045, AT4G16060, AT4G16070, AT4G16141,
AT4G16150, AT4G16190, AT4G16215, AT4G16230, AT4G16610, AT4G16670, AT4G16748, AT4G16765, AT4G16770, AT4G16915, AT4G16920, AT4G16930, AT4G16935, AT4G17505, AT4G17670, AT4G17690, AT4G17713, AT4G17718, AT4G17740, AT4G17800, AT4G17810, AT4G17840, AT4G17940, AT4G17975, AT4G17990,
AT4G18060, AT4G18335, AT4G18380, AT4G18425, AT4G18450, AT4G18596, AT4G18670, AT4G18900, AT4G18905, AT4G19150, AT4G19200, AT4G19220, AT4G19250, AT4G19360, AT4G19430, AT4G19510, AT4G19520, AT4G19580, AT4G19630, AT4G19645, AT4G19650, AT4G19730, AT4G19740, AT4G19890, AT4G19910,
AT4G19970, AT4G19980, AT4G20040, AT4G20200, AT4G20230, AT4G20320, AT4G20790, AT4G20820, AT4G21310, AT4G21500, AT4G21620, AT4G21630, AT4G21640, AT4G21745, AT4G21895, AT4G21903, AT4G21910, AT4G21950, AT4G22066, AT4G22120, AT4G22240, AT4G22250, AT4G22290, AT4G22485, AT4G22530
